Organism: Gallus gallus
Source: Gene Ontology annotations
Aspect: biological process
Evidence codes: IEA electronic annotation

Genes annotated directly (2):
- IL17RA (interleukin 17 receptor A): involved in, IEA
- RGCC (regulator of cell cycle): involved in, IEA

GO term: fibroblast activation
A change in the morphology or behavior of a fibroblast resulting from exposure to an activating factor such as a cellular or soluble ligand.
Identifier: GO:0072537
Parent terms: is a cell activation
